Organism: Homo sapiens
Source: miEAA, NPInter mature

microRNAs (44):
hsa-miR-543, hsa-miR-126-3p, hsa-miR-375-3p, hsa-miR-648, hsa-miR-3145-3p, hsa-miR-3180-3p, hsa-miR-514b-3p, hsa-miR-26b-3p, hsa-miR-574-3p, hsa-miR-141-3p, hsa-miR-2052, hsa-miR-181b-3p, hsa-miR-656-3p, hsa-miR-154-3p, hsa-miR-4302, hsa-miR-19a-3p, hsa-miR-216a-3p, hsa-miR-22-3p, hsa-miR-624-3p, hsa-miR-145-3p, hsa-miR-2116-3p, hsa-miR-1248, hsa-miR-577, hsa-miR-2115-3p, hsa-miR-4273,
hsa-miR-3152-3p, hsa-miR-30e-3p, hsa-miR-4276, hsa-miR-301b-3p, hsa-miR-1298-5p, hsa-miR-1825, hsa-miR-205-3p, hsa-miR-30a-3p, hsa-miR-3161, hsa-miR-199a-3p, hsa-miR-1236-3p, hsa-miR-199b-3p, hsa-miR-628-3p, hsa-miR-514a-3p, hsa-miR-30d-3p, hsa-miR-130b-3p, hsa-miR-595, hsa-miR-4262, hsa-miR-301a-3p

microRNA set: MCTP1
